Compound: PD182119
Species: Homo sapiens
Database: Probes & Drugs

Targets (16):
- GABRD (gamma-aminobutyric acid type A receptor subunit delta): biochemical pActivity 5.84
- GABRA1 (gamma-aminobutyric acid type A receptor subunit alpha1): biochemical pActivity 5.84
- GABRB1 (gamma-aminobutyric acid type A receptor subunit beta1): biochemical pActivity 5.84
- GABRB3 (gamma-aminobutyric acid type A receptor subunit beta3): biochemical pActivity 5.84
- GABRE (gamma-aminobutyric acid type A receptor subunit epsilon): biochemical pActivity 5.84
- GABRA3 (gamma-aminobutyric acid type A receptor subunit alpha3): biochemical pActivity 5.84
- GABRA5 (gamma-aminobutyric acid type A receptor subunit alpha5): biochemical pActivity 5.84
- GABRA6 (gamma-aminobutyric acid type A receptor subunit alpha6): biochemical pActivity 5.84
- GABRB2 (gamma-aminobutyric acid type A receptor subunit beta2): biochemical pActivity 5.84
- GABRA2 (gamma-aminobutyric acid type A receptor subunit alpha2): biochemical pActivity 5.84
- GABRA4 (gamma-aminobutyric acid type A receptor subunit alpha4): biochemical pActivity 5.84
- GABRG3 (gamma-aminobutyric acid type A receptor subunit gamma3): biochemical pActivity 5.84
- GABRG1 (gamma-aminobutyric acid type A receptor subunit gamma1): biochemical pActivity 5.84
- GABRG2 (gamma-aminobutyric acid type A receptor subunit gamma2): biochemical pActivity 5.84
- GABRQ (gamma-aminobutyric acid type A receptor subunit theta): biochemical pActivity 5.84
- GABRP (gamma-aminobutyric acid type A receptor subunit pi): biochemical pActivity 5.84
